Set: 17119124-Table2
Species: Homo sapiens
Database: Harmonizome dataset GeneSigDB Published Gene Signatures
Study: PMID:17119124
Link: http://genesigdb.org/genesigdb/signaturedetail.jsp?signatureId=17119124-Table2
Set type: PubMedID
Association: gene-PubMedID associations by PubMedID of publication reporting gene signature
Measurement: association by data aggregation

Genes (23):
- CCN2 (cellular communication network factor 2)
- CD44 (CD44 molecule (IN blood group))
- CYP1B1 (cytochrome P450 family 1 subfamily B member 1)
- ERRFI1 (ERBB receptor feedback inhibitor 1)
- ETV5 (ETS variant transcription factor 5)
- FOSL1 (FOS like 1, AP-1 transcription factor subunit)
- GNB4 (G protein subunit beta 4)
- HBEGF (heparin binding EGF like growth factor)
- HMGA2 (high mobility group AT-hook 2)
- HMOX1 (heme oxygenase 1)
- ID1 (inhibitor of DNA binding 1)
- ID2 (inhibitor of DNA binding 2)
- ID3 (inhibitor of DNA binding 3)
- INHBA (inhibin subunit beta A)
- ITGA5 (integrin subunit alpha 5)
- PCOLCE2 (procollagen C-endopeptidase enhancer 2)
- SLC20A1 (solute carrier family 20 member 1)
- SNAI1 (snail family transcriptional repressor 1)
- TIMP1 (TIMP metallopeptidase inhibitor 1)
- TNFRSF12A (TNF receptor superfamily member 12A)
- TXNRD1 (thioredoxin reductase 1)
- VCL (vinculin)
- WNT2 (Wnt family member 2)
